Organism: Homo sapiens
Source: CellMarker 2.0
Tissue: Hair follicle
Condition: normal

Marker genes (2):
- POU5F1 (POU class 5 homeobox 1): reported as OCT4; experiment (PMID 16723703)
- NANOG (Nanog homeobox): experiment (PMID 16723703)

Cell type: Embryonic stem cell, Hair follicle
Cell Ontology: CL:0002322
Papers: Isolation of a novel population of multipotent adult stem cells from human hair follicles. The American journal of pathology 2006 (PMID 16723703)
